microRNA set: RP5-907D15.2
Species: Homo sapiens
Database: miEAA, NPInter mature

microRNAs (1):
- hsa-miR-106a-3p
